Breast_Harvell_68genes
Homo sapiens, GeneSigDB

Supplemental Table 2B. E downregulated genes identified in cell lines after 6 and 24 h E treatment Italicized genes - genes previously identified in the literature to be estrogen regulated. a - genes that were changed > 1.3 fold but not in a statistically significant manner. NC - genes that did not change in a statistically significant manner and changed < 1.3 fold

Tissue: Breast
Study organism: Human
Platform: affy_U133A
Source paper: PMID 16239301, SuppTable2b1

Genes (58):
- ITGB6 (integrin subunit beta 6)
- BCAS3 (BCAS3 microtubule associated cell migration factor)
- KIAA1549L (KIAA1549 like)
- GABRR1 (gamma-aminobutyric acid type A receptor subunit rho1)
- CEACAM6 (CEA cell adhesion molecule 6)
- JAM2 (junctional adhesion molecule 2)
- RAB26 (RAB26, member RAS oncogene family)
- PIK3R1 (phosphoinositide-3-kinase regulatory subunit 1)
- ABCA1 (ATP binding cassette subfamily A member 1)
- FICD (FIC domain protein adenylyltransferase)
- GAB1 (GRB2 associated binding protein 1)
- FILIP1L (filamin A interacting protein 1 like)
- GNMT (glycine N-methyltransferase)
- MBD5 (methyl-CpG binding domain protein 5)
- NDNF (neuron derived neurotrophic factor)
- SOX9 (SRY-box transcription factor 9)
- TSPAN31 (tetraspanin 31)
- CYP4B1 (cytochrome P450 family 4 subfamily B member 1)
- TP53AIP1 (tumor protein p53 regulated apoptosis inducing protein 1)
- GTF2A1L (general transcription factor IIA subunit 1 like)
- WNT5A (Wnt family member 5A)
- KCNMB1 (potassium calcium-activated channel subfamily M regulatory beta subunit 1)
- SEMA6A (semaphorin 6A)
- DEFB126 (defensin beta 126)
- ZSWIM8 (zinc finger SWIM-type containing 8)
- ALCAM (activated leukocyte cell adhesion molecule)
- CITED2 (Cbp/p300 interacting transactivator with ED-rich tail 2)
- KMO (kynurenine 3-monooxygenase)
- SLC4A4 (solute carrier family 4 member 4)
- FUT2 (fucosyltransferase 2 (H blood group))
- ACSL6 (acyl-CoA synthetase long chain family member 6)
- MAP3K12 (mitogen-activated protein kinase kinase kinase 12)
- RIN2 (Ras and Rab interactor 2)
- PNRC1 (proline rich nuclear receptor coactivator 1)
- PTK6 (protein tyrosine kinase 6)
- TNFRSF11A (TNF receptor superfamily member 11a)
- ST3GAL5 (ST3 beta-galactoside alpha-2,3-sialyltransferase 5)
- AQP3 (aquaporin 3 (Gill blood group))
- AMIGO2 (adhesion molecule with Ig like domain 2)
- ZNF750 (zinc finger protein 750)
- FMO4 (flavin containing dimethylaniline monoxygenase 4)
- TNFSF10 (TNF superfamily member 10)
- CCR2 (C-C motif chemokine receptor 2)
- FGF12 (fibroblast growth factor 12)
- TAX1BP1 (Tax1 binding protein 1)
- TSHB (thyroid stimulating hormone subunit beta)
- PRRX1 (paired related homeobox 1)
- KLHL24 (kelch like family member 24)
- SASH3 (SAM and SH3 domain containing 3)
- H3C6 (H3 clustered histone 6)
- RNF32 (ring finger protein 32)
- ELSPBP1 (epididymal sperm binding protein 1)
- CLEC16A (C-type lectin domain containing 16A)
- CLCA2 (chloride channel accessory 2)
- LPXN (leupaxin)
- SMARCE1 (SWI/SNF related BAF chromatin remodeling complex subunit E1)
- APOBEC3A (apolipoprotein B mRNA editing enzyme catalytic subunit 3A)
- ST6GALNAC2 (ST6 N-acetylgalactosaminide alpha-2,6-sialyltransferase 2)
